# DDX11

Organism: Homo sapiens
Source: Harmonizome dataset Pathway Commons Protein-Protein Interactions
Set type: interacting protein
Association: protein-protein associations from low-throughput or high-throughput protein-protein interaction data
Measurement: association by data aggregation

DEAD/H (Asp-Glu-Ala-Asp/His) box helicase 11. DEAD box proteins, characterized by the conserved motif Asp-Glu-Ala-Asp (DEAD), are putative RNA helicases. They are implicated in a number of cellular processes involving alteration of RNA secondary structure such as translation initiation, nuclear and mitochondrial splicing, and ribosome and spliceosome assembly. Based on their distribution patterns, some members of this family are believed to be involved in embryogenesis, spermatogenesis, and cellular growth and division. This gene encodes a DEAD box protein, which is an enzyme that possesses both ATPase and DNA helicase activities. This gene is a homolog of the yeast CHL1 gene, and may function to maintain chromosome transmission fidelity and genome stability. Alternative splicing results in multiple transcript variants encoding distinct isoforms. [provided by RefSeq, Jul 2008] (NCBI Entrez Gene Database, 1663)

Genes (10):
E2F4 KAT7 CHTF18 PCNA DSCC1 UBC PFN2 RFC2 NRF1 FEN1

Link: http://www.ncbi.nlm.nih.gov/gene/1663
